Gene list: 2-methyl-4-(4-methylpiperazin-1-yl)-10H-thieno[2,3-b][1,5]benzodiazepine (HMDB05012)
Species: Homo sapiens
Database: Enrichr library HMDB Metabolites
Set type: enzymes and proteins linked to a metabolite
Resource: http://www.hmdb.ca/downloads

Genes (14):
- CHRM4 (cholinergic receptor muscarinic 4)
- DRD4 (dopamine receptor D4)
- CHRM1 (cholinergic receptor muscarinic 1)
- DRD3 (dopamine receptor D3)
- CHRM5 (cholinergic receptor muscarinic 5)
- ADRA1B (adrenoceptor alpha 1B)
- CHRM2 (cholinergic receptor muscarinic 2)
- CHRM3 (cholinergic receptor muscarinic 3)
- DRD1 (dopamine receptor D1)
- CYP1A2 (cytochrome P450 family 1 subfamily A member 2)
- HTR2A (5-hydroxytryptamine receptor 2A)
- HTR2C (5-hydroxytryptamine receptor 2C)
- HRH1 (histamine receptor H1)
- DRD2 (dopamine receptor D2)
